FXS
Homo sapiens, PTMsigDB

Category: disease-associated sites curated by PhosphoSitePlus

Proteins with sites that go down (3):
- FMR1 (fragile X messenger ribonucleoprotein 1): S500 down; PMID 17376973
- P62805: K5-ac down; K8-ac down; K16-ac down; K12-ac down
- PCSK9 (proprotein convertase subtilisin/kexin type 9): S47 down; PMID 31553664

Proteins with sites that go both ways (1):
- P68431: K4-me down; K9-m2 up
